Kinase: IKBKB (inhibitor of nuclear factor kappa B kinase subunit beta)
Organism: Homo sapiens
Source: KEA3, PhosD.All library
Content: substrates predicted by PhosD

Predicted substrates (346):
ABL1, ACAP1, ACAP2, ACBD6, ACVR1, ADAP2, AHR, AIM2, AKT1, ALK, ANKRD11, APBA2, ARHGDIA, ARHGEF12, ARNT2, ARRB1, ARRB2, ASAP1, ASAP2, ASAP3, ATM, ATR, AURKA, AURKB, BARD1,
BCL10, BCL3, BCR, BIRC2, BIRC3, BTK, CAMK2D, CAMK4, CARD10, CARD11, CARD8, CASP8, CD28, CD7, CDC6, CDC7, CDK1, CDK11A, CDK2, CDK3, CDK4, CDK6, CDK9, CDKN2A, CFLAR,
CHEK1, CHFR, CHUK, CLIP3, CLK2, CNTN2, COPS2, COPS3, COPS4, CREBBP, CSF2RA, CSF2RB, CSK, CSNK1A1, CSNK1E, CSNK1G1, CSNK2A1, CSNK2A2, CUL1, CUL2, CUL3, CUL4A, CUL4B, CUL5, CYLD,
CYTH2, CYTH3, DAB2IP, DAPK1, DDR1, DGCR8, DHX9, DICER1, DOK1, DOK2, DVL1, DVL2, DVL3, DYRK1B, E2F1, EGFR, EHMT1, EHMT2, EIF2AK2, EIF2AK3, EIF3A, EIF3E, ELF1, ELF2, EP300,
EPB41, EPHA3, EPHA4, ERBB2, ETS1, ETS2, FADD, FARSA, FAS, FER, FES, FGR, FLNA, FLNC, FLT3, FLT4, FN1, FOXG1, FOXO1, FOXO3, FYN, GHR, GIT2, GOPC, GPS1,
GRB10, GRB14, GRIP1, GRK2, GRK4, GRK5, GSK3B, H1-0, H1-2, H1-3, HCFC1, HCFC2, HCK, HIF1A, HIPK2, HIPK4, HLA-DQA1, HOMER3, IFNGR1, IGF1R, IKBKB, IKBKE, IKBKG, IL4R, ILF3,
INSR, IRAK1, IRAK4, IRF1, IRF2, IRF3, IRF5, IRF6, IRF7, IRF8, IRF9, IRS1, IRS4, ITK, JAK1, JAK2, JAK3, KANK2, KIT, LATS2, LCK, LRRK2, LYL1, LYN, MAGI1,
MAGI2, MALT1, MAP2K6, MAP3K1, MAP3K11, MAP3K13, MAP3K14, MAP3K2, MAP3K3, MAP3K5, MAP3K7, MAP3K8, MAPK1, MAPK10, MAPK14, MAPK6, MAPK8, MAPK9, MARK3, MERTK, METAP2, MIB2, MPRIP, MST1R, MTOR,
MTPN, MYC, MYCN, MYD88, MYO9A, NCOA1, NCOA2, NCOA3, NEK6, NFATC3, NFKB1, NFKB2, NFKBIA, NFKBIB, NFKBIE, NFKBIZ, NGFR, NKRF, NLK, NLRC4, NLRP1, NLRP2, NLRP3, NOD2, NOTCH1,
NPAS2, NTRK1, OPTN, OSBPL10, PA2G4, PALS2, PDGFRB, PDLIM2, PDPK1, PIDD1, PIK3CA, PIK3CB, PIM2, PIR, PLCG1, PLEKHA8, PLEKHJ1, PLK1, PPP1R13B, PPP1R13L, PPP1R9B, PRKACA, PRKCA, PRKCB, PRKCD,
PRKCE, PRKCG, PRKCI, PRKCQ, PRKCZ, PRKD3, PRKDC, PRKRA, PSMD10, PTK2, PTPN13, PTPRF, PTPRU, PYCARD, RALGDS, RASA1, RASAL2, REL, RELA, RELB, RET, RFX1, RGS3, RIN2, RIOK2,
RIPK1, RIPK2, ROCK1, ROCK2, ROR2, ROS1, RPS6KA1, RPS6KA3, RPS6KA5, RPS6KB1, RPS6KB2, SASH1, SGK1, SHC1, SIK2, SMAD1, SMAD2, SMAD3, SMAD4, SMARCC1, SMARCC2, SNIP1, SPI1, SPTBN1, SRC,
SRMS, SRPK1, SSB, STAP2, STAT1, STAT3, STAT5A, STAT6, STAU1, STAU2, STK11, STK25, STK4, STRBP, TARBP2, TBK1, TEC, TEK, TGFBR1, TGM2, TNFRSF1A, TNIK, TP53, TP53BP2, TP63,
TP73, TRADD, TRIB3, TRIOBP, TRPA1, TWIST1, TYK2, TYRO3, UACA, UNC5CL, USF2, USP10, USP11, USP13, USP2, USP26, USP31, USP4, USP7, USP9X, YES1
